rogaratinib
Homo sapiens, Probes & Drugs

Targets (4):
- FGFR2 (fibroblast growth factor receptor 2): inhibitor; drug target
- FGFR4 (fibroblast growth factor receptor 4): biochemical pActivity 7.48
- FGFR3 (fibroblast growth factor receptor 3): inhibitor; biochemical pActivity 7.61
- FGFR1 (fibroblast growth factor receptor 1): inhibitor; biochemical pActivity 7.91
